Organism: Homo sapiens
Source: Harmonizome dataset JASPAR Predicted Human Transcription Factor Targets 2025
Set type: transcription factor
Association: target gene-transcription factor associations predicted using known transcription factor binding site motifs
Measurement: association by computational motif search

Genes (746):
H4C15, H3C7, H2BC4, ZBTB10, PMEL, ISY1-RAB43, AGO3, TMED7-TICAM2, OR4F17, MED20, OR10G4, LINC02762, LXN, HAS2, FDCSP, DDI2, FAM135A, H2AC11, PCP4L1, TNFSF13B, FAM110B, DUT, NEK7, ZFP30, SGCG,
PCDHA10, PYROXD1, PCDHB4, PCDHGA6, RRAD, CLDN12, SP8, NOX3, KLHL14, TVP23B, DEFB113, RAB40AL, EDAR, RBMX, GPC5, PPIAL4E, SULT1C4, PCDHA2, COPS2, PGAP1, PCDHA4, OR52D1, ZNF140, H3C13, CPAMD8,
DTWD1, FAM227B, RGS21, EPRS1, BYSL, NKAPL, ATF6, MUSK, SRGAP1, MARCHF7, TRIM64, DNM3, HOXB5, CFAP276, CALHM5, ZNF705A, ANO6, COL28A1, IL18, MPP4, COBLL1, MSANTD3, C4BPA, TCTA, OR8I2,
CEP44, FBXO8, MICU3, SH3BGRL, KLHL15, NXPE1, RIMBP2, SPDL1, EIF3D, INSYN2B, NUBP2, ABCA8, ZFYVE16, IPO4, MRPL30, TMX3, CCDC102B, DTHD1, PFN2, SLC10A4, RAB3D, ZSWIM4, OR12D3, UBE2D3, SLC3A2,
PLPP6, PHOX2B, GNAT3, KNL1, KCTD18, NFYC, CTNNA3, OR52A5, TFB1M, WDR5B, EVX1, ZNF17, ANGPTL3, GPR85, KDM5D, H1-1, AOX1, SBSPON, HSP90AA1, IL36A, DHRSX, ZBED1, TMSB15C, SYNGR4, GABRG2,
CALHM4, CLTC, SCGB1C2, FGF12, UBE2E3, OMD, OR1Q1, ZIM3, SPDYA, SLC38A1, SLCO1B1, TARP, OR51A4, OR5K1, NUP42, SLCO1C1, SNX27, ADAMTS12, SLU7, RIOK1, PRDM1, EYS, DDX3Y, CRIPTO3, MRAS,
ARHGAP5, DMTF1, RNF7, OR12D1, CDH19, MMP12, HYAL4, RD3L, ADSS2, DSCAM, VCF1, ZNF268, COQ8A, TBC1D32, CDC37L1, PTP4A1, LMBRD1, DEFB110, RPL26L1, SPX, SHKBP1, RDM1, LHX8, CDC73, MYH13,
PRR27, BBS5, PINK1, SELENOF, NDUFS4, OR10G7, XCL1, GNE, GINS2, CLCN3, DEFA5, MUL1, POPDC2, ERC1, RAD52, IVL, GUCA1C, AGR3, DNAJB7, KRTAP9-1, MRNIP, RPL22L1, JCHAIN, CDH13, CYP3A7-CYP3A51P,
OIP5, NAALAD2, CZIB, PACRGL, CD200R1, ZCCHC13, PWWP3B, KBTBD4, PIGK, DLST, SCN9A, IQCF5, OVCH2, VPS13A, SDHAF4, ZNF716, TAF2, IL1A, CLEC2A, TMEM165, CLSPN, RBM41, OR6C1, MAN2A2, SELENOS,
CHORDC1, ADAM20, RPAP1, TMEM207, TYW1B, BIRC3, PCED1B, KICS2, SSBP1, ITFG1, PLAC9, HTR2B, TMEM230, TLR7, BNIP2, DDIT4L, SLC13A1, AP2B1, SLC25A36, LRRC8C, PMP2, HYPK, ADAMTS6, SACK1G, NOX4,
YY1, DRC8, NPIPB12, TAF7L, ARMC1, AGAP6, ATOH1, CD163L1, IFNA6, HMGN5, YES1, H2AC4, ADGRL2, SPACA3, NDFIP2, SLC25A15, OR4P4, SNURF, ARMC8, SRCAP, APOL3, NAE1, IDE, KIF11, OR2M7,
PRKACB, CRISP1, TMEM205, ZNF541, SYNJ2BP-COX16, SYNJ2BP, IFNA21, PIN4, FAM86B2, FAM86B1, SMKR1, IL15, EP300, DUSP18, ERGIC3, KRTAP19-4, NDUFC2, LMNTD1, TRDN, CEP162, SLC26A4, MRAP2, KLHL28, AK3, DYNLRB2,
PRRC2B, SMIM23, ARHGEF12, CDH15, ZNF532, POFUT3, RAP1B, BROX, FTHL17, H2AC6, TMEM123, OR4M2B, GLIPR1, H2BC5, FASLG, SLC6A15, CD2, LDHAL6A, DEGS1, CDKAL1, POU2AF2, AREG, PDZD11, CBLL2, ZRANB2,
ABCE1, DCLRE1A, NHLRC2, PDCD2, OR5K4, OR13C8, LSM4, YKT6, DPP10, DCDC1, DNAJC24, NLGN4Y, TCEAL6, EFCAB13, SSBP3, UQCC6, TDG, NUDT19, KLHL8, PDE8B, TYRP1, ADAM15, RAB33B, PPIP5K2, GIN1,
TSPY10, NDUFV2, OR10G8, ZNF621, SELE, KIAA0586, GATAD2B, NR2F1, GPR65, XAGE1A, GPKOW, MGST2, C1QTNF7, LRPPRC, CDC40, BCHE, ZNF135, CCDC81, RPL39, GDNF, ZNF662, REEP3, PCDHB6, SIN3B, ARHGEF10,
CLDN10, ACKR4, TBX3, OR2J3, RXFP1, NIP7, PDPK1, UGP2, COG8, KRT13, LCOR, GTF2H4, HNRNPLL, SLC35A5, PROSER1, CFAP300, PTPRA, WBP11, ATP6V0D2, RALY, RBM15, PECR, OXT, STAMBPL1, ATP6V1C1,
VCX, ZNF765, OR1A2, DYNAP, PSMA7, SRFBP1, HOXC4, MPZ, NTS, ZNF254, GOLM2, STATH, CYP2E1, ARHGAP11A, ERCC1, CHRFAM7A, FYCO1, CCR5, HOXB6, MGST1, FGA, KRT36, ZNF664, ARSG, RPS6KC1,
CHL1, ZFPM1, REDIC1, DHRS9, TMEM143, OR13D1, RPS26, DEFB4B, P2RY13, A1CF, TPH2, TGDS, AP1M1, NUP62CL, PDE8A, SEPTIN4, WDR20, GPBP1L1, IMPG1, OR52E2, HOXA3, CD28, RUNX2, CCDC172, MYH2,
LCE3C, RPL31, BAAT, GPR34, EXOSC9, CHP2, HLA-G, BBX, STOML3, IFT74, DUSP28, HSPA6, ZNF705G, ZNF594, SMIM10, DSPP, TFG, OCRL, SNRPG, LURAP1L, RPL3L, BMP15, OR56B2, OR2T12, AGBL1,
ASH2L, CD38, CYP2A13, HMSD, TCIM, ANO5, CPLX2, ARRDC3, ADAMDEC1, FOXR1, PDPR, ZNF552, FBXO34, CDH12, OR5D18, TOGARAM2, THEMIS, KLHL40, DEPDC1B, CHAC2, IL17D, LMO4, CTAGE8, SPATA17, ZCCHC9,
DEFB114, NMUR2, MTNR1B, URGCP-MRPS24, PTTG1, ARMS2, PMM2, OR4C16, MRPL58, CEMIP2, MGAT5, IDS, UQCRC2, EPCAM, ITGB1BP2, OTOGL, KAT14, COL19A1, SHQ1, KDR, MFN2, CHST7, HDLBP, ATP1A4, AMTN,
MSR1, OR1M1, LHFPL1, SLC25A31, YY2, NANOGNB, EPM2AIP1, MLH1, EXOSC3, OR5H15, SWI5, GALP, ABCB1, GABRB3, SLF1, EPX, IRAK1BP1, ZNF875, TBCC, SRP19, RCAN2, PPIAL4A, PPIAL4C, NEDD4L, STS,
CCDC60, BSCL2, P2RY14, S1PR1, VDAC2, GLIS2, SLC1A4, OTX1, KCNF1, CDC27, DMRTA1, KRTAP2-3, DMAC2, CDC123, NUDT5, VPS35L, TRAPPC3L, MYCT1, PIK3CA, TMEM128, AMHR2, MAP10, DEFB128, PTPRC, RETNLB,
ERCC6L2, USP20, ECM2, DCAF11, SRRM1, RAB37, CPA4, CYP4X1, BRIP1, HTR1F, IL20, COL5A2, PLD3, HAO2, KIF27, DAOA, PRRX1, DTNBP1, MEFV, TMT1A, NCOR1, SREK1, CHD7, SPATA31F3, NFKBIZ,
PCDHA13, CCDC28A, MYRIP, GMEB1, OR14A16, HRNR, TRAK2, HS2ST1, WASF3, TRIM51, ARHGEF7, PRPSAP2, NCEH1, YPEL5, PRPF38A, ZNF718, HSFY1, ZNF98, OVOL2, BRS3, VCPKMT, MGME1, MIA3, ZNF66, SLC35G6,
THNSL2, PRR23D2, ABCA9, OR51A2, HIGD2B, BBS4, POLD1, COMMD3-BMI1, COMMD3, SMTNL2, TMPRSS11D, GPR141, FAM240A, CDKN2AIP, SCPPPQ1, DSG4, RIPOR2, GALNT5, PPARD, CYLC1, LCE1C, BRMS1L, HNRNPK, RNF138, NAXE,
SECISBP2L, ZNF138, GRIA1, PIBF1, MTERF1, EYA3, CLEC16A, CISD2, PLA2G4A, SLC38A3, RSRC2, KNTC1, SPDYE13, GPR149, GPNMB, CHRNB2, DSG2, DMAP1, ACTBL2, NEBL, TCEANC, DHODH, ZDHHC23, DDX5, HOXD11,
MCM10, WNT2B, ABCG1, COL4A2, DYNC1I2, EMCN, WIF1, DYRK2, PDE6G, TTC23L, SPAG7, ASPM, EID1, ECI2, COX17, DTX3L, HINT3, GZMK, CDH18, OR11H7, MRPL1, CEPT1, DAZ3, SPOP, MYH1,
SOCS4, SPZ1, BIN3, ZNF793, ZNF160, ZNF800, ZSWIM2, TMEM106C, MAGEB10, UBE2V1, CRB1, SLITRK1, GPX6, CAVIN4, MTUS2, RAB14, MPG, BMP10, SCFD2, ZBTB5, BATF, RNF148, SULT6B1, KIF20B, SRRM5,
SHLD2, LMO3, AGTR2, CSNK2B, KCNJ13, TMEM71, PRRT3, ANKRD22, KRTAP13-4, SART1, TLL1, MAB21L2, OR56B1, FSAF1, GNPAT, SPIRE2, SF3B3, COG4, ITPR3, BARHL2, OR5M3

Gene list: HOXD12
homeobox D12. This gene belongs to the homeobox family of genes. The homeobox genes encode a highly conserved family of transcription factors that play an important role in morphogenesis in all multicellular organisms. Mammals possess four similar homeobox gene clusters, HOXA, HOXB, HOXC and HOXD, located on different chromosomes, consisting of 9 to 11 genes arranged in tandem. This gene is one of several homeobox HOXD genes located in a cluster on chromosome 2. Deletions that remove the entire HOXD gene cluster or the 5' end of this cluster have been associated with severe limb and genital abnormalities. The exact role of this gene has not been determined. [provided by RefSeq, Jul 2008] (NCBI Entrez Gene Database, 3238)
Link: https://ncbi.nlm.nih.gov/gene/3238
